Disease: Familial partial lipodystrophy, Köbberling type
Species: Homo sapiens
Database: Orphanet rare diseases and associated genes
Description: Familial partial lipodystrophy, Köbberling type, is a very rare form of familial partial lipodystrophy (FPLD) of unknown etiology characterized by lipoatrophy that is confined to the limbs and a normal or increased fat distribution of the face, neck, and trunk. Arterial hypertension and diabetes have also been associated. Inheritance is thought to be autosomal dominant.
Identifier: ORPHA:79084
Parent terms: is a Familial partial lipodystrophy; is a Laminopathy with lipodystrophy

Associated genes (1):
- LMNA (lamin A/C): candidate gene tested, (not yet assessed) PMID:15298354 PMID:18041775
